regulation of recycling endosome localization within postsynapse
Caenorhabditis elegans, Gene Ontology annotations

Any process that modulates the frequency, rate or extent of transport or maintenance of location of a postsynaptic recycling endosome within the postsynapse.

Identifier: GO:0099158
Parent terms: is a regulation of intracellular transport; is a regulation of synaptic vesicle recycling
Regulates: regulates synaptic vesicle recycling via endosome
Aspect: biological process
Evidence codes: IBA biological aspect of ancestor

Genes annotated directly (1):
- F41H10.4 (GRIP domain-containing protein): involved in, IBA
